ventricular zone neuroblast division
Homo sapiens, Gene Ontology annotations

The proliferation of neuroblasts in the ventricular zone of the cerebral cortex. The neuronal progenitors of these cells will migrate radially.

Identifier: GO:0021847
Synonyms: neuroblast division in ventricular zone
Parent terms: is a forebrain ventricular zone progenitor cell division; is a forebrain neuroblast division
Aspect: biological process
Evidence codes: IBA biological aspect of ancestor; ISS sequence or structural similarity

Genes annotated directly (2):
- DCT (dopachrome tautomerase): involved in, IBA
- FGFR2 (fibroblast growth factor receptor 2): involved in, ISS
